# response to amino acid (GO:0043200)

Organism: Rattus norvegicus
Source: miEAA, GO Annotations indirect mature

microRNAs (20):
rno-miR-1-3p, rno-miR-133a-3p, rno-miR-133a-5p, rno-miR-133b-3p, rno-miR-141-3p, rno-miR-15b-5p, rno-miR-16-5p, rno-miR-181a-5p, rno-miR-190a-5p, rno-miR-21-5p, rno-miR-221-3p, rno-miR-221-5p, rno-miR-222-3p, rno-miR-26b-5p, rno-miR-27b-3p, rno-miR-29a-3p, rno-miR-30a-5p, rno-miR-30b-5p, rno-miR-30c-5p, rno-miR-34a-5p
